Disease: ovarian dysfunction
Species: Caenorhabditis elegans
Database: Alliance of Genome Resources disease annotations
Description: An ovarian disease that is characterized by irregular or absent ovulation.
Identifier: DOID:1414
Parent terms: is a ovarian disease
Child terms with annotated genes: premature menopause (3); polycystic ovary syndrome (33)
Evidence codes: IEA electronic annotation

Associated genes (1):
- cox-15 (EOG090X04TT): implicated via orthology, IEA based on COX15 (Sce)

Further genes annotated to more specific terms (36):
- polg-1 (DNA-directed DNA polymerase)
- gpx-3 (Glutathione peroxidase 3)
- C07D8.6 (NADP-dependent oxidoreductase domain-containing protein)
- cyp-29A4 (Cytochrome P450)
- akt-1 (Serine/threonine-protein kinase akt-1)
- scav-1 (SCAVenger receptor (CD36 family) related)
- zmp-5 (Peptidase metallopeptidase domain-containing protein)
- clpr-1 (Calpain catalytic domain-containing protein)
- clpr-3 (Calpain catalytic domain-containing protein)
- cat-2 (Biopterin-dependent aromatic amino acid hydroxylase family profile domain-containing protein;Tyrosine 3-monooxygenase)
- ser-5 (G-protein coupled receptors family 1 profile domain-containing protein)
- gpx-5 (Glutathione peroxidase)
- nhr-48 (Nuclear hormone receptor family member nhr-48;Nuclear receptor domain-containing protein)
- srp-2 (Serpin domain-containing protein)
- dop-4 (Dopamine receptor 4)
- strl-1 (START domain-containing protein;Steroidogenic acute regulatory-like protein 1)
- pde-4 (Phosphodiesterase;putative 3',5'-cyclic-AMP phosphodiesterase pde-4)
- scav-4 (SCAVenger receptor (CD36 family) related)
- clpr-4 (Calpain catalytic domain-containing protein)
- scav-3 (Sensory neuron membrane protein 2)
- exc-15 (NADP-dependent oxidoreductase domain-containing protein)
- akt-2 (Serine/threonine-protein kinase akt-2)
- cyd-1 (G1/S-specific cyclin-D)
- daf-12 (Nuclear hormone receptor HR3;Nuclear hormone receptor family member daf-12)
- C56G3.2 (NADP-dependent oxidoreductase domain-containing protein)
- ced-9 (Apoptosis regulator ced-9)
- abt-2 (ABC transporter domain-containing protein)
- gpx-4 (Glutathione peroxidase)
- atp-2 (ATP synthase subunit beta, mitochondrial)
- scav-5 (SCAVenger receptor (CD36 family) related)
- scav-6 (SCAVenger receptor (CD36 family) related)
- hmgr-1 (3-hydroxy-3-methylglutaryl coenzyme A reductase)
- srp-8 (Serpin domain-containing protein)
- Y39G8B.2 (NADP-dependent oxidoreductase domain-containing protein)
- C32D5.12 (3-beta hydroxysteroid dehydrogenase/isomerase domain-containing protein)
- cyp-29A3 (Cytochrome P450)
